# EED-16625203-MESCS-MOUSE

Organism: Mus musculus (genes given as human orthologs)
Source: Harmonizome dataset ChEA Transcription Factor Targets 2022
Set type: transcription factor
Association: target gene-transcription factor associations from low-throughput or high-throughput transcription factor functional studies
Measurement: association by data aggregation

Genes (626):
ABCA5, ABCF2, ABHD3, ACKR2, ADAMTS1, ADAMTS2, ADAMTS5, ADAMTS8, ADCY8, ADCYAP1R1, ADH7, ADM, ADRA1D, ADRA2B, ADRB1, AGBL2, AKR1B1, AKT1S1, ALDH1A2, ALX3, ALX4, ARG2, ARHGAP20, ASB13, ASB3,
ASCL1, ASTN2, ATF3, ATOH1, ATOH8, ATP7B, AVPR1A, B3GAT2, BACH2, BARHL1, BARX1, BARX2, BCAN, BCAS2, BCL11A, BCL2L11, BCL6B, BMP3, BMP4, BMP6, BMP7, BMP8A, BMPER, BOC, BSX,
CACNA1E, CACNG4, CALCA, CALN1, CAMK1D, CAMKK1, CARD10, CAV1, CBLN2, CBLN4, CBX4, CBX8, CCBE1, CCKBR, CCND2, CD14, CDC50B, CDH11, CDH13, CDH2, CDH22, CDH4, CDH8, CDK5R2, CDKN1C,
CDKN2A, CDKN2C, CDX2, CEBPA, CH25H, CHRD, CHST11, CHST2, CHST7, CHST8, CITED1, CLDN2, CLDN23, CLDN3, CLSTN1, CNIH3, CNKSR2, CNR1, CNTFR, CNTNAP1, COCH, COL12A1, COL15A1, COL19A1, COL27A1,
COL2A1, COL4A1, COL4A2, COLEC12, COMP, CORIN, CPNE7, CRABP1, CREB1, CRHR1, CRY1, CRYBA2, CTDSPL, CXCL12, CXCL16, CXCL5, CXCR4, CXXC4, CYP1B1, CYP24A1, CYP26A1, CYP27B1, DAAM2, DACH1, DBX1,
DCDC2, DGAT2, DIO3, DKK1, DKK2, DLK1, DLL1, DLL4, DLX1, DLX2, DLX3, DMRT2, DMRT3, DMRTA1, DMRTA2, DPF3, DPP10, DUSP7, EBF1, EBF2, EBF4, EEF1A2, EFHD1, EFNA5, EFNB2,
EGFR, EGR3, EGR4, EIF4G3, ELOVL4, EMILIN2, EN1, EN2, ENPP1, ENTPD2, EOMES, EPAS1, EPB41L4B, EPHA3, EPHA5, EPHB1, EVX1, EVX2, FBN1, FBN2, FBXL3, FEV, FGF3, FGF5, FGF8,
FGF9, FGFR2, FGFR3, FHL2, FLI1, FLRT2, FLT1, FLT3, FLT4, FOXB2, FOXC1, FOXC2, FOXD1, FOXD4, FOXE1, FOXF2, FOXL2, FOXP2, FOXQ1, FRAS1, FRZB, FSTL4, FZD1, FZD2, GAB1,
GABRA1, GABRA5, GAD2, GADD45G, GATA3, GATA4, GATA5, GATA6, GATM, GBX2, GCGR, GDF10, GDF6, GDF7, GDNF, GDPD5, GFRA1, GFRA2, GHSR, GJC1, GNA14, GNAL, GNAO1, GPC2, GPR149,
GPR150, GPR50, GPR6, GRIA2, GRID1, GRID2IP, GRIK1, GRIK2, GRIN2A, GRM7, GRP, GSC, GSTM5, HAND1, HAPLN4, HELT, HES5, HES7, HEY2, HIC1, HMGA2, HMX1, HOXA1, HOXA10, HOXA11,
HOXA13, HOXA2, HOXA3, HOXA4, HOXA5, HOXA6, HOXB1, HOXB13, HOXB2, HOXB3, HOXB4, HOXB6, HOXB7, HOXB8, HOXC10, HOXC12, HOXC4, HOXC5, HOXC6, HOXC9, HOXD10, HOXD11, HOXD13, HOXD9, HPCAL4,
HRH3, HS3ST1, HS3ST3B1, HS6ST3, HSD17B1, HSF4, HSPA1A, HSPA1B, HSPA1L, HTR1A, HTR1B, HTR6, HTR7, ID3, IER5, IGF2, IGFBP5, IHH, IL15RA, INSL5, INSM1, INSM2, IRF2, IRF5, IRS4,
IRX1, IRX2, IRX3, IRX5, ISL2, JPH1, JUN, KAZALD1, KCNA1, KCNA2, KCNA3, KCNA6, KCNC4, KCND2, KCNF1, KCNIP4, KCNJ6, KCNK12, KCNK13, KCNMA1, KCNN2, KCNQ3, KIF1A, KIRREL3, KLRG1,
LCP1, LEF1, LHX2, LHX5, LHX6, LHX8, LMBRD1, LMX1A, LOXL1, LRAT, LRBA, LRCH4, LRFN5, LRP8, LRRC4, LRRTM1, LTBP2, LYZL4, MAB21L1, MAB21L2, MAFB, MAGOH, MAP3K5, MAPRE3, MARVELD3,
MATN4, MEIS1, MEOX2, METRNL, MIXL1, MMP9, MMRN2, MRC2, MSX1, MSX2, MYC, MYOD1, NAGS, NEBL, NEFH, NEFL, NEGR1, NELL1, NELL2, NETO1, NEUROD2, NEUROG1, NEUROG2, NEUROG3, NFATC1,
NFIC, NFIX, NHLH2, NKD1, NKD2, NKX2-2, NKX2-3, NKX2-4, NKX2-5, NKX6-1, NMNAT2, NOG, NOL4, NPAS2, NPNT, NPTX1, NR2E1, NR2F2, NRN1, NT5E, NTF3, NTM, NTN1, NTRK1, NTRK2,
NTRK3, NXN, OCLN, OLIG2, OLIG3, ONECUT1, ONECUT2, ONECUT3, OSMR, OSR2, OTP, OTX1, OVOL1, OXSR1, OXT, P2RY1, PAQR9, PAX1, PAX2, PAX3, PAX6, PAX7, PAX8, PAX9, PCDH1,
PCDH10, PCDH18, PCDH7, PCDH8, PCDHA3, PCDHB1, PCDHGA10, PCDHGA11, PCDHGA12, PCDHGA3, PCDHGA8, PCDHGA9, PCDHGB5, PCDHGB6, PCDHGB7, PCDHGC3, PCDHGC4, PCDHGC5, PCSK1, PCSK9, PDE3A, PDGFRA, PFDN4, PHLDA2, PHLDB1,
PHOX2B, PITX1, PITX3, PKP1, PLXNA4, PLXNC1, PMP22, PODXL, PODXL2, POU3F2, POU3F3, POU3F4, POU4F2, POU4F3, PPFIA2, PPM1E, PPM1L, PPP1R14C, PRDM8, PRIMA1, PRKAG2, PRKRA, PRODH, PRSS12, PSENEN,
PTGER3, PTGER4, PTGIS, PTHLH, PTPRO, PTPRT, PTPRU, RAB20, RAMP2, RASD1, RASGRF1, RASGRF2, RELN, REM1, RGL3, RGS10, RGS17, RGS20, RNF150, RRS1, RSPO1, RTN4RL1, RTN4RL2, RYR2, SCARF2,
SCUBE1, SDK2, SEMA3D, SEMA5B, SEMA6A, SEMA6D, SERPINE2, SETD7, SEZ6, SEZ6L, SFRP5, SHC3, SHH, SHOX2, SIDT1, SIM1, SIX1, SIX2, SIX3, SIX6, SLC16A12, SLC16A2, SLC17A6, SLC22A4, SLC25A21,
SLC30A3, SLC32A1, SLC7A10, SLCO2A1, SLIT2, SLITRK3, SLITRK4, SMARCA2, SMARCD3, SMU1, SNAP91, SNCB, SOCS5, SOX18, SOX21, SOX3, SOX7, SOX9, SPHK2, SPOCK3, SPON1, SPSB4, SRD5A2, SRMS, SSTR1,
SSTR4, ST6GALNAC5, ST8SIA2, ST8SIA3, ST8SIA4, ST8SIA5, STAG3, STXBP6, SVEP1, SYT6, TACR1, TACSTD2, TAL1, TBC1D17, TBR1, TBX15, TBX18, TBX2, TBX20, TBX4, TBX5, TCF21, TDRD6, TESC, TGFB2,
TGFBR2, THBD, THPO, TIAM2, TIGD5, TLX1, TLX3, TMEFF2, TMPRSS11B, TMPRSS2, TNFRSF11A, TNXB, TOX, TPM1, TRAF5, TRHDE, TRPC5, TUFT1, TWIST2, U2AF1L4, UBE2J1, UCN, UNC5B, UNC5C, UNC5D,
UNCX, USH1G, UST, VAX1, VAX2, VGLL2, VIPR1, VSX1, VWA2, WNT1, WNT16, WNT2B, WNT3, WNT3A, WNT5A, WNT7A, WNT9B, WT1, ZAR1, ZC3HAV1, ZFP30, ZFPM1, ZFPM2, ZIC1, ZIC4,
ZNRF4

Study: PMID:16625203
